cytokine binding (GO:0019955)
Gallus gallus, miEAA, GO Annotations indirect mature

microRNAs (1):
gga-miR-146b-3p
